Organism: Mus musculus
Source: Gene Ontology annotations
Aspect: biological process
Evidence codes: IEA electronic annotation; IMP mutant phenotype

Genes annotated directly (2):
- Smarca4 (SWI/SNF related, matrix associated, actin dependent regulator of chromatin, subfamily a, member 4): acts upstream of or within, IMP (occurs in aorta smooth muscle; results in acquisition of features of smooth muscle cell) PMID:19342595 | involved in, IEA
- Smarca2 (SWI/SNF related BAF chromatin remodeling complex subunit ATPase 2): acts upstream of or within, IMP (occurs in aorta smooth muscle; results in acquisition of features of smooth muscle cell) PMID:19342595 | involved in, IEA

GO term: aortic smooth muscle cell differentiation
The process in which a relatively unspecialized cell acquires specialized features of a smooth muscle cell surrounding the aorta.
Identifier: GO:0035887
Parent terms: is a vascular associated smooth muscle cell differentiation
